Organism: Mus musculus
Source: Enrichr library ChEA 2022
Set type: target genes near binding peaks of a transcription factor in ChIP experiments
Resource: https://maayanlab.cloud/chea3/

Genes (1437):
Dcaf6, Ulk3, Sac3d1, Chrm1, Rnps1, Sema7a, Mthfsd, Nhej1, Usp39, Cnpy3, Adcy9, Slc1a6, Fkbp5, Tarbp2, Rcor2, Naa25, Vegfa, Tnfsf15, Foxd1, Atg16l1, Sort1, P4hb, Plekhj1, Cpped1, Ubn2,
Rnf208, Bmp8a, Cmtm5, Six5, C1qa, Myh4, Trap1, Sec14l4, Slc26a6, Tet1, Usp44, Emilin2, Hrg, Ucma, Ndufa13, Pyy, Hecw2, Nrm, Nsmaf, Rasa3, Tmed9, Map4k1, Nup85, Hnrnph3, Per3,
Flcn, Il7, Hes1, Hspb9, Syt1, Rpl27, Tmcc3, Ikzf4, Dazap2, Ccdc47, Snap29, Chrne, Cs, Syt12, Zp2, Ptrh2, Zkscan5, Odc1, Krt7, Csad, Ciao1, Zdhhc14, Lpo, Spsb2, Greb1,
Ranbp1, Pabpc4, Thpo, Ddr1, Eif4e2, Abca9, Psmd9, Echdc1, Ubl7, Traf2, Rfng, Exoc7, Wbp2nl, Hsd11b1, Sorbs2, F2r, Smn1, Nde1, Men1, Ccdc121, Gmcl1, Pcdh1, Mbip, Spink7, Rnasek,
Ctsf, Speg, Hpcal1, Fbxl17, Ddx56, Nlrx1, Vma12, Cnga3, Kcnh4, Rit1, Clec16a, Chrna1, Dtx3l, Rimbp3, Amt, Hvcn1, Senp7, Plk3, Fam43a, Ap1g2, Hrh1, Csnk1g2, Pex11b, Arl8b, Prox1,
Cdk5rap3, St8sia2, Atp6v0a1, Klhl24, Myom3, Masp1, Ube2o, Flywch2, Prpf3, Ncoa5, Ddx52, Fancd2, Fdft1, Akap1, Zglp1, Dus1l, Zcchc8, Abcg4, Sqstm1, Kctd3, Pan2, Cdc5l, Rpl31, Mat2a, Rhobtb2,
Hand1, Fam193a, Rpl37a, Sesn1, Plcb2, Dctn1, Bsn, Trnp1, Tmem191, Rce1, Top3b, Ddx50, Tead3, Fsd1, Myh10, Lrpprc, Spocd1, Slc26a4, Prop1, Esd, Pla1a, Gnb2, Pex1, Zcchc17, Lsm14a,
Phactr4, Vac14, Hhatl, Zbtb40, Tspan1, L1td1, Dgcr2, Hoxa10, Tsnax, Ptger4, Smpd4, Rps10, Klhdc8a, Kcnb1, Mrpl11, Ptpn20, Cdr2l, Aebp1, Zeb1, Nr5a2, Flii, Ddost, Tspan8, Slc25a19, Rfx5,
Lmbrd2, Tmem81, Atp6v0c, Col8a2, Stau1, Rnd1, Mcm9, Axin1, Vav2, Xtbd1, Hira, Med19, Nmur1, Unc13d, Med24, Nubp1, Btg1, Aspscr1, Rbm25, Lrch3, Neurod2, Nop2, Zfp41, Rrn3, Tifab,
Gps2, Aph1b, Mtpap, Fam43b, Mc1r, Smad3, Tm9sf2, Ptpra, Trip11, Ina, Ankdd1b, Ankrd48, Map3k3, Vps41, Ttll3, Ifit1, Armc9, Alg3, Ncam2, Rxrb, Sh3glb2, Map1lc3a, Slc39a8, Epha2, Slc36a2,
Tmc4, Ino80b, Mdc1, Med15, Lztr1, Snn, Rnaseh2c, Ly86, Gsk3a, Pygo1, Tmem229b, Aco2, Clstn3, Mybphl, Lrrc55, Armc1, Wnt2b, Setdb1, Prkab1, Cyb561d1, Myh6, Btn1a1, Bud31, Slc25a10, Mmp2,
Morc3, Ly6e, Srp9, Wnk4, Trib1, Sertad3, Ifne, Rpl24, Grb10, Hnrnpm, Prkdc, Npb, Mgrn1, Scara5, Chmp7, Chmp4c, Syt4, Mif4gd, Dvl1, Raly, R3hcc1, Cd40, Cnrip1, Sox12, Gspt1,
Tgfb3, Clpb, Chi3l1, Slc22a8, C2, Pcdhgb4, Npffr1, Mtmr4, Cpn2, Kdelr3, Slc25a20, Elfn2, Dcakd, Ncln, Mgat4b, Mrps17, Myl6b, Acap2, Tnrc6a, Chst5, Alkbh5, Cdc37l1, Tbx21, Mrpl22, Nsun3,
Otud7b, Dnaaf19, Tec, Ambn, Fam47e, Sez6, Cldn12, Mixl1, Ercc4, Ttc8, Prelid1, Vps8, Npas1, Prkag1, Calhm1, Igfals, Naa50, Haghl, Tmem209, Disp2, U2af2, Sdha, Cflar, Reep6, Ccr10,
Itga3, Epx, Zbtb4, Igfbp2, Anks3, Epha8, Dvl3, Hspa2, Stat6, Xkr9, Tbc1d23, Atp10a, Hs1bp3, Utp6, Bbs10, Shbg, Zpbp2, Tnk2, Fblim1, Hip1r, Vstm2l, Park7, Tram2, Zmym6, Ndufa6,
Cox19, Plekhh1, Ptprs, Wdr5b, Brd4, Hfe, Ptma, Dnmbp, Rbms2, Kctd17, C3ar1, Rab3c, Stard4, Fap, Zdhhc19, Lifr, Dpp7, Cd320, Mlx, Otub1, Pgs1, Iffo1, Arg2, Tcf3, Zscan10,
Wrap53, Slc44a4, Apc2, Ctnna3, Paf1, Gng2, Fancg, Traf7, Plekhm3, Pa2g4, Mccc2, Cln5, Entpd7, Olig1, Eif4enif1, Csnk1g1, Gem, Rragb, Vpreb3, Slc25a39, Znhit2, Nap1l1, Kifc1, Agps, Aarsd1,
Neurog1, Zbtb39, Klhl6, Rnf130, Zmiz2, Iqgap2, Fzd2, Tjp3, Ubl4b, Klf6, Hnrnpu, Rpp25, Htr3a, Ncf1, Cwc25, Adhfe1, Arhgap23, Cbr3, Lamb3, Ddo, Fam171a2, Pde9a, Agl, Srpk1, Fam20a,
Galr3, Pcdhga10, Rabac1, Aifm3, Rnf157, Hlf, Gsta3, Mx2, Flad1, Sh3d19, Rrbp1, Sh3pxd2a, Ubxn7, Il4, Tbpl1, Crocc, Cltc, Nt5c, Gfpt2, Gkn2, Slc25a11, Mcm7, Ptpn13, Sec63, Fam131a,
Nbr1, Dnmt3a, Rbm39, Rac2, Nr2f6, Cdk15, Fam72a, Il1b, Gabrb1, Nr2c1, Egr2, Plxdc1, Ust, Zmym1, Wdfy1, Cul2, Pid1, Mtfmt, Ccdc117, C1ql4, Pms1, Synpo, Txnip, Pdcd11, Chaf1b,
Necab1, Gpx6, Ttc9c, Dpf2, Emx1, Mul1, Npy5r, Ppard, Pld5, Gltpd2, Ch25h, Rxfp2, Rab20, Tmem102, Tbc1d16, Prrg4, Bmp3, Pdlim1, Crygd, Pex13, Agfg1, Rnf145, Aup1, Ccdc83, Pla2g2c,
Klhl5, Cimap1b, Cinp, Hsph1, Extl2, Slfn5, Tmem198, Tkt, Incenp, Dnajb7, Rtp4, Cdc14b, Htt, Sec16a, Ptprr, Fhad1, Plekhg2, Slc4a8, Gtf2h4, Angptl4, Psmd12, Arhgef11, Stam2, Soat2, Phldb2,
Parvg, Tgfa, Tra2b, B3gat3, Ttll5, Ptbp1, Zhx3, Prg3, Topbp1, Rab10, Rsl1d1, Dnajc17, Map2k2, Dnm1l, Hoxa11, Gstt1, Plagl1, Fscn2, Zdhhc23, Cenpo, App, Gna15, Snx9, Tram1, Serpine2,
G2e3, Igf2bp3, Nolc1, Acsm4, Rnf14, Rab43, Cdc6, Puf60, Gfod1, Ndufa11, Vnn1, Pnliprp1, Nos1ap, Prr13, Ggh, Dcbld2, Gpr63, Armc10, Slc43a1, Plxnb1, Mybbp1a, Tmem223, Yy1, Eif4g3, Dgat1,
Uqcrb, Acot13, Gipc3, Fbxw5, Ndufv3, Cd274, Myo1c, Rxfp1, Kctd11, Tnfrsf10b, Sstr2, Scrt1, Taf7, Pla2g3, Rab3d, Chka, Pfn3, Ccdc43, Timm22, Impdh1, Trim9, Ptgdr, Igfbp6, Smad7, Zc3h12c,
Dlx3, Trafd1, Fads1, Lmod3, Cfb, Ino80, Golga5, Stk11ip, Aldob, Ddx5, Bcar3, Smyd5, Ddx17, Ube2s, Chmp1a, Ltb, Aspa, Hoxb7, Zfhx4, Slit2, Cyp11b1, Med27, Mrps35, Slc2a4, Sync,
Pacsin2, Ly6h, Hexim1, Etv4, Slc25a27, Mvk, Mtx3, Pla2g4e, Tfb2m, Pcdhga8, Srcin1, Brpf3, Med8, Slc43a3, Gpr34, Tlr5, Nup50, Slc16a12, Abcb6, Ppib, Capn2, Styxl1, Poli, Fbxo22, Cdc42bpa,
Dtnb, Oma1, Prss27, Tlr6, Tubg1, Efhc1, F10, Rsph9, E2f2, Eral1, Psmd8, Hpse2, Tle2, Chd4, Pcsk1, Zc3h7a, Pnma1, Mapda, Gp1ba, Fgf7, Glrx, Ptp4a2, Cyth4, Cfl1, Fam50a,
Tmem106a, Kcmf1, Muc15, Adam18, Farp1, Larp4b, Lsm2, Ssbp1, Taco1, Mxd3, Gdi2, Ormdl3, Ppl, Dap, Onecut1, Ryk, Gsk3b, Zxdc, Irs2, Scml2, Amdhd2, Baat, Arid1b, Cd300lg, Nccrp1,
Ppp1r2, Cartpt, Ngdn, Plscr3, Spaca3, Havcr1, Mast3, Mrpl4, Itga7, Chrm3, Ube2c, Pus1, Kcnj12, Acy3, Zbtb8a, Rpl22l1, Pacsin1, Wiz, Sdhaf1, Snapc4, Qprt, Snai2, Osgin2, Gldc, Malt1,
Nudt13, Tlk1, Cd3e, Upk3b, Themis, Ythdf1, Gtpbp4, Ngb, Leprotl1, Canx, Astl, Prodh, C1qtnf6, Cdh17, Pwwp2a, Adprhl1, Golph3, Slc39a1, Nr1d1, Uqcrc2, Gbx1, Tspyl4, Fzd5, Higd1b, Olig2, Rem2,
Prelp, Rab18, Panx2, Osm, Mip, Kat2a, Senp2, Ggt5, Mrps12, Thumpd1, Gar1, Tle6, Tada2a, Ccl1, Kifap3, Colec12, Pou5f2, Brwd3, Gosr2, Tnxb, Dnajc5, Il12b, Mrpl12, Lrfn3, Ube2l6,
Asb13, Rbp3, Slc10a2, Phf19, Prkaca, Mylk2, Pes1, Plcxd2, Lpar6, Igf2r, Hsd17b1, Rnf112, Asxl2, Alg6, Slc24a2, Cerkl, Kri1, Kctd14, Nudt8, Gpr87, Cyb5d2, Rbm15b, Ehhadh, Lbp, N4bp2, Slc16a5,
Depdc7, Kctd5, Pebp4, Nif3l1, Kcnj8, Nudt16l1, Nyx, Mdh1, Tmem70, B3galt1, Eepd1, Mdm2, Zc3hc1, Gabpa, Mlh3, Htr2b, Pde6g, Rab6b, Lag3, Slc38a3, Cacna1d, Bop1, Otor, Dnaja3, Sdc1,
Golim4, Eif3c, Stk11, Ankrd39, Lcn6, Spic, Vil1, Mamdc2, Whr1, Zbp1, Ccl3, Ticam2, Neurl4, Vcp, Smu1, Ccdc40, Traf4, Tectb, Rxfp4, Ush1g, Aaas, Tlr9, Eif4b, Sack1c, Syvn1,
Xkr5, Lrrc24, Slc25a46, Tspan10, Chit1, Inpp4b, Pick1, Slc67a2, Ccl4, B4galnt2, Depdc5, Skil, S100a5, Hspbap1, Sh2b3, Tnfsf14, Lat2, Rbl1, Nog, Tnfaip1, Rhbdf2, Sdf2, Hbp1, Egln3, Smarcc2,
Msl1, Ica1l, Ptcra, Srp68, Usp10, Prss38, Fam135a, Dlk2, Dyrk1b, Slc25a41, Gaa, Ddc, Vwce, Prpf40b, Pdxp, Efhc2, Eif2b4, Phf12, Grin2a, Wipf2, Brd3, Rep15, Kdm4b, Gle1, Iffo2,
Rarg, Zkscan2, Cd69, Fasn, Nek9, Pdia5, Rps27l, Ccnyl1, Ankrd45, Pgbd1, Chmp2b, Ypel1, Arrb2, Ing1, Sec13, Bnip1, Cpm, Adamts1, Zfyve16, Krt27, Tbc1d2b, Nup107, Usp14, Nkx3-1, Gtf2e1,
Adamts18, Thap7, Erlin1, Tmub2, Ppp2r5b, Fam13b, Fzd8, G6pc3, Pde8a, Fam168b, Snrpf, Phgr1, Tmem183a, Lefty2, Cabp2, Clps, Ache, Pdp2, Pcdhga5, Dguok, Kng1, Ep300, Atp6v1b2, Rogdi, Ube2g2,
Cdkl3, Eftud2, Cideb, Acot11, Ccdc62, Pros1, Crabp2, Prr19, Galnt2, Btn2a2, Atf4, Itgb3, Nanos2, Cpne3, Egr1, Mmab, Etv5, Ccdc78, Ccdc57, Wnt6, Nipsnap3b, S100a10, Dnpep, Sec14l3, Bub1,
Ikbke, Drc5, Kdm2b, Atxn7l3, Vrk3, Spint4, Mus81, Pcolce, Notum, Esco1, Adcy10, Engase, Uhmk1, Krt19, Bahd1, Cpz, Birc5, Optn, Arfgap1, Hoxa6, Sox18, Foxl1, Rasgrp2, Cyfip2, Vps37b,
Kcng1, Kpna1, Mtss1, Dazap1, Cel, Pcyt1a, Hspa13, Rps6kb1, Sap30l, Nat8l, Bccip, Mcrs1, Tulp1, Plscr1, Ypel2, Aloxe3, Shc2, Rnf168, Sec14l5, Rangap1, Abhd4, Ccdc136, Spats1, Hmox2, Recql4,
Usp7, Phldb3, Adamts12, Ncoa3, Nt5m, Tmem50a, Eif3l, Phf21a, Nagpa, Rwdd2a, Morn5, Evpl, Amh, Ndn, Cdhr2, Tmie, Rab11fip3, Spns2, Mchr1, Cmtm7, Thtpa, Atp1b2, Casc3, Ccdc50, Fkbp2,
Ptprn2, Pcnp, Mapk7, Tubb2b, Parp12, Svil, Yipf1, Rev1, Timeless, Syt2, Sox30, Tor1b, Cebpa, Gbp6, Tbc1d10a, Ntan1, Tpsg1, Ccdc152, Fyttd1, Lrrc58, Bag2, Sema6b, Klf16, Sh3bp4, Cxcr5,
Tbrg4, Caskin1, Dnajc22, Qser1, Eif2b5, Arl4d, Lrrcc1, Hat1, Pemt, Ydjc, Slc45a4, Dsg3, Pola2, Tmem92, Nr1i2, Oaz2, Prss37, Fbxo47, Dmrtb1, Asb18, Gnb1l, Lrrc8a, Rasgef1c, Dync2li1, Socs1,
Phospho1, Fam161a, Nphp4, Lonp1, Dhdds, Phf3, Pnkd, Klrd1, Golph3l, Ddx41, Ak1, Ccm2, Rfk, Ube2j1, Zscan12, Shisa7, Olfml2a, Dlg1, Ints6, Capn1, Fos, Abca6, Cass4, Dip2c, Prdm16,
Dlgap1, Prf1, Gja3, Mapk15, Rnf215, Lman2l, Mast2, Hltf, Parp14, Ube2v2, Zdhhc21, Snrpa, Inca1, Nrbp2, Icam2, Msln, Lmbrd1, Gdf7, Prss21, Mtmr11, Entpd1, Ndc80, Lyn, Rassf3, Tns4,
Pcyox1, Uts2, Vcl, Gdf3, Chrna5, Rfc1, Mdfic, Psma5, Ltk, Tmem186, Cux1, Rhod, Gstp1, Adamtsl5, Zdhhc3, Cdc14a, Tmem25, Tert, Zyg11a, Cct4, Spink4, Ppp1r3e, Setd7, Set, Zic2,
Rab44, Vps72, Dlgap4, Tm9sf3, Fbxl6, Rrad, Lrp10, Onecut3, Cdk9, Derl3, Il23a, Ankrd24, Myadml2, Tmem79, Pak6, Ndufs7, Cldn5, Usp25, Ift57, Pitpnc1, Sirt7, Tecpr2, Poldip2, Zbtb7b, Aatk,
Dnaja4, Rapgef4, Snx15, Ccdc134, Hic1, Ddhd1, Rpf1, Trpc4ap, Pkp2, Hnrnpa2b1, Gp5, Trip6, Cebpd, Etnk2, Kif5b, Acad9, Slc35f5, Unc119, Srebf1, Irf6, Sema3g, Crygc, Rnft2, Slc26a2, Xrcc1,
Fgf20, Ttll12, Slc25a17, Acbd3, Polr1c, Gsta4, Txnrd2, Entpd8, Vasn, Coro7, Il1rl2, Sulf2, Kcnj4, Cox7c, Treh, Polq, Yars2, Lbx1, Diablo, Pgc, Coro1b, Dpy30, Nefh, Plxnc1, Dpp9,
Fbf1, Stk16, Spata2, Htra4, Seh1l, Higd2a, Cox10, Vti1b, Pax7, Lrrc9, Tmcc2, Prps1l1, Fgfr2, Ppef2, Ankrd9, Gata5, Dnajc21, Pitrm1, Suv39h1, Slc43a2, Carhsp1, Csf3, Sdcbp, Jsrp1, Cyp27a1,
Fbxo3, Glra1, Efhd2, Psen1, Paqr4, Pelp1, Abcb4, C2cd2l, Marcksl1, Midn, Hmgcr, Tspan15, Pitpna, Serinc3, Ppdpf, Capza2, L2hgdh, Aars2, Psd2, Gnb1, Usp37, Gdf6, Gpr62, Arpc2, Pif1,
Efnb2, Spock1, Rbms1, Polr2g, Cct5, Kdm5b, Pkn3, Syde2, Gsto1, Btrc, Cdc25b, Trmu, Irs1, Slc9d1, Tfg, Slc38a10, Aurkaip1, Kcns1, Chst1, Myf6, St3gal6, Alox12b, Alb, Pip5k1c, Cntfr,
Polr3a, Pigo, Tnfaip2, St6gal1, Tnfrsf13b, Exosc4, Dusp14, Supt5, Cd2ap, Rcsd1, Arap3, Taf6l, Susd3, Nrip1, Hdac7, Rusc2, Hsd17b2, Pdzd8, Galntl5, Ccdc107, Creb3l3, Clec10a, Ptgs1, Vamp2, Pold4,
Kbtbd4, Golga3, Ercc5, Actn2, Dnajc27, Scube1, Lrrc32, Fbxl14, Trmt112, Sorcs2, Osbpl11, Gpr176, Mamdc4, Trim8, Whrn, Nlk, Tnfsf9, Fbln1, Ccdc142, Atp6v1a, C1d, Papln, Git1, Tcf7, Ddi2,
Gemin6, Tbc1d8, Sertad2, Gtsf1, Dab2ip, Fbxo36, Rac1, Dlx4, Psmc3ip, Mrpl51, Wnt1, B3galnt2, Hcrt, Tmod4, Lgals3bp, Gabarap, Sgpp1, Hnrnpa0, Cdkal1, Polm, Nova2, Chtf18, Tacr2, Slc47a1, Lrrc39,
Lgmn, Creb3, Baz2a, Mib1, Ugt1a5, Tnk1, Ralb, Stox1, Garnl3, Sh3tc2

Gene set: RARA 24833708 ChIP-Seq LIVER Mouse
Study: PMID:24833708
